vascular endothelial growth factor receptor activity
Homo sapiens, Gene Ontology annotations

Combining with a vascular endothelial growth factor (VEGF) receptor ligand and transmitting the signal across the plasma membrane to initiate a change in cell activity.

Identifier: GO:0005021
Synonyms: vascular endothelial growth factor E-activated receptor activity; vascular endothelial growth factor-activated receptor activity; VEGF receptor activity; VEGF-activated receptor activity; VEGFR activity
Parent terms: is a transmembrane receptor protein tyrosine kinase activity
Aspect: molecular function
Evidence codes: IBA biological aspect of ancestor; IDA direct assay; IEA electronic annotation; IMP mutant phenotype; ISS sequence or structural similarity; NAS non-traceable author statement; TAS traceable author statement

Genes annotated directly (7):
- FLT1 (fms related receptor tyrosine kinase 1): enables, TAS PMID:10748050; IMP PMID:11312102; IDA PMID:1312256; IDA PMID:15952180; 4 more
- FLT3 (fms related receptor tyrosine kinase 3): enables, TAS PMID:8394751
- FLT4 (fms related receptor tyrosine kinase 4): enables, TAS PMID:10835628; IMP PMID:11532940; IMP PMID:19779139; IDA PMID:23878260; 3 more
- KDR (kinase insert domain receptor): enables, IDA PMID:10022831; IDA PMID:10102632; IDA PMID:11387210; IDA PMID:1417831; 3 more
- NRP1 (neuropilin 1): enables, NAS PMID:19909241; TAS PMID:9288753; IEA; ISS (occurs in retinal ganglion cell); 1 more
- NRP2 (neuropilin 2): enables, NAS PMID:11112349; NAS PMID:19909241; TAS PMID:9331348; IEA
- PDGFRA (platelet derived growth factor receptor alpha): enables, IDA PMID:17470632
